ZSCAN31 (zinc finger and SCAN domain containing 31)
Homo sapiens, ChEA3 tissue library, endocrine glands

Content: genes co-expressed with the factor in samples of this tissue

Co-expressed genes (300):
ENDOU, TLDC2, MAOA, NT5C2, DUOXA2, ESR1, BMF, GOLGA8A, RYK, ZCCHC12, LRIG3, RP11-241F15.10, IGSF1, CRY2, BOC, OCLN, LOXL4, TLE3, CNMD, RHOT1P1, MRPS35P3, RNF146, CTBP2, CCNP, NELL2,
ST6GALNAC3, ID1, ST3GAL5, LDLRAD4, C2CD4C, SGIP1, DNAJC22, VIM, MARCHF7, RP11-757O6.6, OTOS, ARHGEF17, GPBP1L1, DUOXA1, PIWIL1, NTRK2, TDRP, ENPP7P11, HES1, FMOD, ALK, ZSCAN18, SNX18P13, AFF1, PAK1,
GOLGA8B, DUOX1, VEGFA, APP, GTF3C1, RP11-448K10.1, NKX2-1, NAV2, CFAP44, HDAC1, RP11-530N7.2, EPM2AIP1, ST6GAL2, PTPN21, PASK, SCNN1G, KMT5A, CPVL, ASAH1, LETM1P2, SPRED1, FRMPD2, RAPGEF3, SLC20A2, SFTA3,
LUC7L2, ATP11A, FHIP1B, BNIP3P16, MAP10, IKZF2, OLFML2A, TG, LINC00328-2P, PLCB4, FSCN2, PDIA3, ESAM, ZNF770, SEMA4A, MNMIP1, VAMP1, PLOD2, SCX, TSHR, IFITM5, SMAD6, RASSF4, PCDH8, AC073657.1,
KCNC3, DNASE1L2, PNISR, PGF, DEFB125, TRPC5, LL0XNC01-131B10.2, ZNF84, CTC-471F3.5, ZBTB2, RIMS4, GRAMD2A, SNX25, TPT1, RP11-553D4.2, MROH2A, SNX18P12, MAML2, BCLAF1, ARHGEF4, SOX9, SLC7A2, ELF1, LRP4, SORCS1,
CX3CR1, FZD1, SEMA6D, KDM4C, FMR1, MARCKSL1, ARMCX5, CA12, RBBP6, TMEM243, NEUROG2, GRINA, AC026348.1, TPD52, ZNF486, GNA14, ITSN2, SCNN1B, DUOX2, BMP7, ZBTB26, OR7E85P, PER3, APMAP, RGL3,
PLXNB1, VSIG2, ST3GAL1, RIPK3, APLP2, OR7E83P, GDF6, TOB2, CCDC187, AK2, RCOR3, PDZRN4, SLC25A29, OGA, MSANTD2, BNIP3P30, FCHO2, UBC, NPHP4, DMTF1, ECM1, ESYT3, CARNS1, RPS6, TRAF4,
NPNT, HSPA1A, HNRNPLL, ACVR1, C16orf89, PTCHD4, ANKRD20A11P, FNDC3A, BRD2, TMED3, ZRANB2, RP5-874C20.7, FNBP4, PAPLN, RP11-395M19.1, ZHX2, LRP11, ZDHHC11B, CRABP1, CYB5D1, STIM1, KLF5, VWA3A, RP11-550A9.1, MFSD2A,
NALF2, PKNOX2, CD44, GPCPD1, IER2, HEG1, KCNK5, RP11-656G20.1, KCNQ5, PUM2, DCAF8, PPIAP26, FOXJ1, MATR3, SACK1B, JMJD7-PLA2G4B, TOMM20, FNBP1L, CLDN3, CFAP276, FZD6, PDIK1L, FRMPD2B, DRC11, TPMT,
KRT18P13, MBIP, GOLGA8J, ZBED8, SFPQ, RGPD6, CTAGE4, PTK7, TRIB1, B3GNT9, HS6ST2, KLHL14, RHOT1P2, DIO1, KCNIP4, SLIT3, EPS8L2, SLC41A1, XPC, PLXNA4, HNRNPH1, FNDC1, TBL1XR1, MTMR7, COL4A5,
PIK3R4, ANKS6, STK32A, PRKCI, GPRC5A, JADE1, DIDO1, ZNF300, COPZ1, ZMAT3, VEGFC, POGZ, SMAD3, ITM2A, MTCL2, PCF11, KLHDC8A, FAM90A11, EPS8L1, ZBED2, GLDC, TP53INP1, SMAD7, ID4, ADAM10,
GREB1L, ACOX2, MBD6, OGT, SLIT1, ARHGEF19, MED13, ERBIN, TGFA, CAPSL, FBN3, RP11-437B10.1, ALG13, NIPAL3, ZNF750, PRDM1, FMNL3, ZNF10, PABPC1L, FRMD3, RP13-395E19.4, NAB2, RIOX2, RUSF1, C1orf198
